# Abnormal Smooth Muscle Morphology MP:0000767

Organism: Mus musculus
Source: Enrichr library MGI Mammalian Phenotype Level 4 2024
Set type: genes associated with a phenotype
Resource: http://www.informatics.jax.org/

Genes (10):
- Tiparp (TCDD-inducible poly(ADP-ribose) polymerase)
- Ihh (Indian hedgehog)
- ZNF234
- Arid5b (AT-rich interaction domain 5B)
- Hoxd13 (homeobox D13)
- Hoxd12 (homeobox D12)
- Sgpl1 (sphingosine phosphate lyase 1)
- Des (desmin)
- Shh (sonic hedgehog signaling molecule)
- Kl (klotho)
